Organism: Homo sapiens
Source: Harmonizome dataset Allen Brain Atlas Prenatal Human Brain Tissue Gene Expression Profiles
Set type: tissue
Association: gene-tissue associations by differential expression of gene across tissues
Measurement: gene expression by microarray

High expression (1135):
LOC284837, MTNR1A, LAGE3, RCBTB1, LRRC20, PRICKLE2, PIK3C2B, SERPINA4, SCP2D1-AS1, CCDC171, LOC100133131, DLG4, ZNF780A, CLUHP3, SESN2, ABHD17B, ZNF473, OR1A2, CCDC71L, LOC100288315, PES1, USF1, TRIQK, VGLL2, KIAA0513,
LOC646670, CARMIL3, EGR3, ST7-OT3, ARMH4, LOC644083, PHACTR1, ARHGAP32, SSBP3, AFF3, TCF20, TIGAR, SYS1, RUNX1T1, LOC100129321, BAIAP2, ALAS1, POLE, MGLL, NPEPPS, TAS2R60, PKLR, KPLCE, PTDSS1, NCK2,
PCK2, USPL1, ANKRD20A7P, GABRR3, LRP1, DNAJC30, WDR55, EIF2A, NRL, AMER3, MAP3K3, TSKU, OR1J4, PDE7A, LINC00242, NUP188, TRIB3, OSBPL6, ADGRB2, SLC38A7, UBTF, WNT6, TMPRSS13, SERPINA10, IER5,
INO80B, XDH, UBR4, CEACAM16, MED13L, TXNDC11, THEMIS2, SSBP2, LARP6, TSHZ3, SNHG7, RRN3P3, FAM225B, KCNA2, RALGPS1, PAGE1, CCDC166, SP9, TMEM51-AS1, UBXN7, DPY19L3, LINC01011, JAKMIP2, NEU1, LINC00301,
EIF5A, TRIB1, PCDHGA7, SPATA2, RRN3P1, RGS6, HDAC6, ANKRD44, ATP1A3, POLL, LDAF1, MYLIP, CLCF1, SOX5, CYB5R5, LOC100190986, ERRFI1, RPL4, SLC35F2, KLF7, RAB11B, OR51I2, CHST15, NTN3, UXS1,
PELI1, BCL9L, STAG3L2, KMT2C, MCOLN1, FASN, KIR2DS4, LOC256374, NKX2-1, KLF8, HDGFL1, KANK2, LRRC4, ABHD6, MEGF9, ZNRF4, IER5L, ST3GAL1, FAABTP, NSMAF, ZNF142, GGA3, RAB40A, MRPS27, SLC7A9,
KRT74, LRCH1, BCL11A, KLHL32, OR5M9, ZNHIT2, SATB1, EFL1, KRTAP27-1, LGALSL, DHPS, CPTP, AFTPH, NAAA, NOB1, TNPO3, BROX, IRF8, PHF7, FHIP1B, TRPM3, PGBD4, ELOF1, ANKRD18DP, CITED2,
REV1, HOXB7, NCOA5, VIPAS39, GAS2L1, SERPINB4, CA5B, LOC100130100, LOC79160, CDKL5, ANKRD27, KBTBD11, KLF13, CA5BP1, DNM3, PTPRD, PHF12, CSNK2A2, KLHL20, DLG3, ZBTB34, MBLAC1, ST3GAL4, ARRB2, MIXL1,
TOR2A, ZNF703, G6PC1, HM13, TAF1C, CEP85, USP6NL, TOP3B, GRM1, SRGAP3, PRO2012, CEP15, NAV2, CNNM1, CEL, SEC24C, VILL, TMEM150C, SRP14P1, INKA1, USP21, LPL, FAM90A27P, EFNA3, BAIAP2-DT,
GRID2IP, PGK2, TET2, NMT2, LINC00029, SWT1, AP4B1, TMEM69, CCL21, ASB11, GAS2L1P2, MEAK7, MMS19, EXOSC5, RABGAP1, RAP1GAP, METTL6, ACTN3, PRDM8, XRRA1, MYCNOS, NFIX, XPR1, ALKBH8, B4GALT7,
LRATD2, PTCD2, KAT14, WDR47, HEATR1, EML1, COQ6, SNHG17, TTC36, ALS2, DAB1, KLC4, DAP, TSPAN14, OR10J3, LOC646938, OTUD6B, FAM153B, SLC17A7, BACE2, TMEM161A, XKR8, ACSM1, CSMD2, MYO9A,
SPSB1, METTL9, GJB1, STH, MYL4, EHMT1, TSEN54, OR10A2, DNAJB3P, NAP1L4, ZNF382, PRG3, KCNU1, PIAS4, AGPAT4-IT1, HIVEP1, SNX32, TMEM108, PLA2G2D, ZNF324, DTX3, ZNF589, AKAP3, OR1F1, GBGT1,
ATG13, CIART, INTS4P1, STRADA, FHL2, PRKAR2B, MRGPRX4, ZFP82, C9orf85, SLN, LYPD4, DUSP18, ANKRD37, BAP1, TAS2R41, GORASP2, AWAT2, TEX10, FRG2C, EIF2AK1, NKAIN1, IFFO1, TTLL2, KRT33B, SNAPC2,
IPCEF1, NPR2, CCND3, MOGAT3, TEX264, STT3B, OTUD4, FAM117B, DAP3, IGFN1, MFHAS1, TRAF1, C11orf16, INTS10, NLGN1, NFYA, AP5B1, TANC2, JADE1, ASTE1, NCR3, ARHGEF11, ZNF416, PODXL2, PPRC1,
POLR1E, LOC100131532, RPL13AP3, ATG16L1, CSNK1A1, OR10K2, SPACA1, SOWAHB, PTPN2, YIPF3, NR2C2AP, VPS37A, TRNAU1AP, PTCH2, EIF3LP3, NIN, METTL13, ARSA, DRC5, LMBR1L, ST3GAL2, SPIN2B, ASAH1, ING2, TM6SF1,
SMARCD2, UTP25, FAM223A, TRIM39, ZFTRAF1, CCT3, CTRC, TGFBRAP1, RPS6KB2, DIRAS1, CTDNEP1, SOX15, TMEM60, ZNF727, UBE2O, RASL10A, UBP1, LOC644006, DUOXA1, LTO1, VRK2, POLR1B, BTNL2, LINC01530, LIMD2,
GRAMD1A, NLRP1, LCE1F, SNX29P2, SH3GL2, SIRT4, NR1D1, SETDB1, NUP85, SIRAL1, PLA2G4D, ZBTB48, GIPC1, FEZF2, CALHM3, ZDHHC22, ST7, NEU2, DAPK3, FAM201B, BBS12, ABCA3, PRKN, CAMK2G, CYRIA,
LCN2, CBS, ATXN1, MLXIP, ZDHHC9, NTRK3, INTS12, RBL2, TP53I11, IKBKE, ELMO2, STAU2, SLC23A2, CNOT10, GON4L, METRNL, KLHDC2, XPO5, HARBI1, VPS33B, BICRAL, MRPL43, SPOP, FAAP20, SUN1,
LINC02870, TAS2R30, HS3ST2, GRINA, EPOR, LOC220729, PCF11, METTL3, KCTD12, SIK1, GBA1LP, MIDEAS, SAMD8, VARS1, TMEM50A, TMEM80, DBP, URGCP, SLED1, CACNB2, MTFP1, JAG2, NR4A3, ZBTB49, MYO5BP2,
POTEI, TXNL4B, LOC643923, SEMG1, STIM2, ZBTB7C, IPO13, HDAC10, RBMXL2, PCDHGA12, TRIM16, AGAP1, NRIP2, SFXN3, MIR205HG, CBX7, KCNA6, AKR1A1, CHRNG, MLLT10, MOSPD1, IZUMO1, MIR17HG, LOC731157, CCDC146,
PSMD9, CPN1, PRR3, UGT3A1, BCS1L, POP1, CELF1, ACTN2, CDC42SE1, LPAR2, DCTN5, LOC388242, IPO4, ABL2, KCNK4, ZNF337, BACH2, SERAC1, KLHL3, PHKA2, LOC100132261, MUCL1, CHRNB1, CCDC73, CALHM5,
SGSM3, ATXN7L1, KLHL14, C6orf47, USP42, PRDM4, ELMOD1, SNHG15, SLC4A2, RPUSD2, UBAP2, GRM3, ERGIC3, MTF1, ATP8B1, RSAD1, GATB, PPM1E, GPR161, RCE1, SCD5, VPS26B, ZNF251, ZMYND8, FOXK1,
TRIR, DLEU2, LOC729409, QDPR, PKD2L1, MANSC4, MYO5B, C1orf220, SPPL3, DAZL, TXK, CDX1, FBXW12, CAND2, DDX55, TAF6L, SRRM4, ATP1A1, FAM131B, CDIPT, USP7, OCA2, DSCAM, AKAP10, FGF18,
LOC100129616, RMC1, ATF6B, ATP1A4, DNAJC18, SSX2IP, KCNJ11, ALKBH5, LOC100128108, SF3B3, RPS6KL1, LOC441228, INO80D, TRMT2A, SYT6, ITGB3, A1BG, CYB561D2, UNC79, PSMC5, ZNF616, PCDHB7, CCDC136, DPH2, FREY1,
ATN1, TIAM2, B4GALT3, FOXP1, RNF170, TNPO2, GRIK3, DGKI, LMO7, SYT16, SLC29A4, SLC41A3, GKN1, DOK6, KANSL1L, AUTS2, RANBP3, ZNF585A, TMEM11, LINC01278, AQP10, EIF4B, BLTP2, NLRP11, SLC26A4-AS1,
SNUPN, RNF214, SLC9B2, SPEM2, BFSP2, SLC22A13, EI24, KRTAP10-5, LASP1, LOC100287825, COQ8B, BRPF3, PAK4, SLIT1, MCM3AP-AS1, CFAP221, TRMT44, DLGAP4, EPB41L4A, DUS2, LOC729887, RNF125, SEC31A, ATIC, LIMCH1,
EEF2, EML6, CDR2, PRICKLE1, PCDHGB3, NUP50, KCNE1, GBA1, WDR73, KPNA6, CES4A, WRAP73, FKBP8, ZNF497, LRFN1, POGK, HCN3, MS4A3, RANBP17, CSNK2A3, KRT8P45, KAT6B, ZNF346, VTA1, IFT140,
TMEM44, CDK15, LAIR1, UBE2G1, NTM, LALBA, ZNF213, LOC100130507, SPIN2A, PLPPR4, ZNF34, CABP2, MIR9-3HG, PCNX2, FBXL5, BCL7A, TMEM139, BTBD1, PER1, TSHB, CCAR2, SLC35A2, LINC00265, DDX21, ACVR1B,
PPP6R2, BCAP29, ZNF526, ZNF383, LINC01556, ZNF132, NKX6-3, TEKT4P2, ANAPC5, CPO, REP15, OR2F1, WASF1, RPP40, TNFSF4, PRRC2A, CDH3, PATL1, NKAPD1, SLC25A26, ECHDC3, CIAO3, METTL24, SLC8A3, LINC00852,
LOC401176, RNASE10, LY6G6E, EFNA5, NRSN2, ZNF793, GET3, MYH1, SCNN1D, NPR1, NSD3, OR4K2, ZNF235, ASB14, TRPV5, NPAS2, ATP2C2, PPTC7, LRSAM1, ITFG2, YIF1B, TMEM121, HS3ST4, AGAP4, LSP1,
STX19, LINC01140, GATAD2B, GRXCR2, EARS2, MYH13, ACBD6, RGS7BP, ALOX12P2, LHFPL7, PLA2G10, GSTA4, PWP2, POLR1C, KASH5, PCDHA9, ZNF239, CSNK1G1, KHK, MOB2, TBCEL, HCG9, NANP, LIG3, ATP5MC2,
PEX5, MPP2, PPIL2, TOX4, TBC1D8, PBX1, FURIN, KRTAP4-5, HINFP, BCAS3, MTPAP, LOC728739, SLC75A1, CRYM, PEDS1-UBE2V1, TAT, RPUSD3, ZNF512, ZNF37BP, CSF1, UBE2Q1, FAM194C, RFPL3S, IRF3, FRS2,
PDILT, MED15, NAPB, FBXW10B, INTS7, MED25, SIX5, CYTH1, PCDHGB5, CHAT, MYBPH, SSMEM1, SLC7A5P2, OR8J3, PPT2, LOXL3, ZNF8, ZNF875, SLC26A8, METAP1, PCDHGA3, PDCD2L, PXDNL, E4F1, FLT4,
RPL15, ST6GAL1, LOC100289350, MAPRE3, SNAI1, FBXW11, MAP2K6, MTERF1, DNAJC14, PRR23B, TMEM253, TOR1A, NOP2, ZEB2, F8A1, CTCFL, MOK, CAMKV, CC2D1B, PICALM, WDR45, MBD3L3, WFDC10A, OR8A1, MTMR1,
IGFBP2, ZNF565, LOC100240734, GGA2, GPR171, DSCAML1, CCDC149, ARHGEF25, CSRNP3, ATF4, FXYD6, PIK3IP1, KIF2A, RFXAP, LOC653602, H2AB1, ZFP91, TTC4, WDR25, EMX1, MIIP, HOXD11, IDI2, CRLF3, NECAB1,
PRCC, ZC3H12A, INPP5K, RBP5, SPMIP3, MBD1, ZNF318, THRB, TRIM31, SEPTIN5, FOXI1, DIXDC1, SLC38A1, CLEC10A, LDB2, HDHD5, KAZN, EPB41L4A-AS1, ZKSCAN3, AMELY, FUT2, GDNF, RAPH1, NAA11, NEO1,
KLHDC3, KCNK16, AICDA, FBXL17, GRHL1, DOCK7, CCNF, KIRREL1, NOXRED1, FXYD2, SMURF1, TTLL13, CAP2, STKLD1, ABCC12, PSPN, CLTCL1, TMEM167B, MRPL40, ALKBH2, GUCY1A2, MPG, POU2F3, RABEPK, UIMC1,
LOC100133299, RETREG3, CTSF, LRRC27, ZNF534, CLDN7, RDH5, ARHGEF2, RMND5A, POPDC2, BRPF1, ASXL1, NEIL1, API5, TMEM138, TDO2, ATP2B2, ATP6V1E1, EIF2S3, PDE4C, FLAD1, MTMR14, QTRT1, KRTAP20-2, MAGEA2,
CACNA1S, KRT8, INHBA, NPTX1, CLNK, ZNF300, CLEC4D, B3GNT2, OR51T1, STARD13, SETD1B, NDRG3, ARFGEF3, RPL23AP32, B3GAT1, WDR74, ZNF789, AKT3, DYNAP, SLC24A5, KIF26A, ITSN1, SPRYD3, GGT8P, KRTAP15-1,
ARPP21, FNBP4, NOP14, DYNLT2, EDC4, PPP2R2B, ACVR1C, OPRD1, PNLIP, RP9, MLX, MIR124-1HG, ZNF317, AGAP2-AS1, DAZAP1, LRFN4, RNPS1, INTS4, SNORD22, ROCK2, INHBE, CRYGS, GPRIN3, ACTR1A, PALM,
LTB4R, TMEM120B, MPZL2, NHEJ1, SLC45A1, NDST2, TAFAZZIN, KCNB2, COPS7A, C20orf202, AFF2, RRP9, SPMAP2, CLASP1, CPVL, PCDHB9, IL12RB1, HIVEP3, ZNF826P, IL17REL, EIF1AD, TINAGL1, TREH, PTP4A1, CYP2U1,
LINC02145, ROGDI, CDK5RAP1, MRM3, YWHAH-AS1, PRAME, FLJ16124, ABCF2, TGFB3, DNASE1L2, LRWD1, CCDC69, TRAPPC2, TENM2, IGSF8, PGD, CLDN2, TXLNG, SMYD5, ANKK1, ZNF430, IGSF21, KRTAP10-3, NAA60, MRPS11,
SORCS1, MTMR7, EIF3L, PAK5, JMJD7-PLA2G4B, TMEM203, AP1G1, GPR37, SLC35E1, MUM1, MAVS, LINC01205, OXA1L, EEFSEC, RBM3, RAD54L2, TBCCD1, DISP2, PCBP4, KLK12, LRFN3, ILDR1, LOC283788, JMJD1C, ZDHHC5,
SREBF2, CLN6, ZNF160, WDPCP, RALGDS, APLP1, GUCA1B, EIF3D, TCEANC, RMND5B, ATP13A3, ORMDL1, WDR27, CHST10, LDLRAP1, HDAC11, TADA2B, DRD1, CHST12, CTTNBP2, LGALS8, SLC38A4, LOC401913, NUBP2, LGSN,
PUM2, MAPKBP1, TRAM1L1, TMEM109, SSC4D, RNF40, ELP3, DIMT1, CYGB, LINC00294, ASMTL-AS1, B4GALNT1, DDX54, SLC2A6, PINX1, DCC, VAPB, FARS2, DDX46, KIAA1586, NOC2L, GPR63, SRFBP1, OR1S2, LOC389834,
OR10A4, PCDHB1, STX5, LOC100132644, BMP1, UBE2D1, ZFP69B, ID2, ARHGAP15, ZC3H4

Low expression (464):
YES1, BTN3A2, ST8SIA4, FGF2, NFKB1, ATG10, CCL2, PPP1R3C, LRRN1, LRBA, SLC44A3, EPDR1, SYT17, TPD52L1, NR3C2, ZNF608, WIPI1, SRPX, FGF14-AS2, P3H4, MGA, FGD5, PRXL2C, TMEM45A, SYCE1L,
CABCOCO1, TPST1, HAPLN1, MATN3, RCN1, MIR99AHG, EFNA4, KCNA5, EPHB3, PLSCR4, NRP2, SPRY1, SLC4A4, PIN4, OGFRL1, MTHFD2L, NES, ATG7, WWC2-AS2, STEAP3, CDC14B, DUT, LMCD1, HBG1, TMEM243,
NFKBIB, ZCWPW2, MYL6, IGSF11, APOL2, ITPR2, SLC25A13, SP110, KLHDC9, ARL4A, SELENBP1, SNX22, RASSF4, HERC5, CMC4, ARHGAP42, MEGF10, PLOD2, TRMT10A, ERBIN, GCNT2, NR2C1, FOXN3-AS1, TTR, ZNF536,
IFI44, C1QTNF3, SAT1, PCOLCE2, TESC, PGM5-AS1, CYP4V2, PAM, JAG1, HMGN5, CRYZ, LRRC10B, SLC67A2, IRF2, CYS1, ELFN1, NRP1, KLF4, CXCL12, RANGRF, ALAS2, SPAG16, HBM, NTSR2, RNASE4,
KRT1, TMEM255A, HBG2, KCTD8, PLCH1, HBB, CYYR1, BUB1B, BIRC5, RFX2, LRRC36, TRAM2, XRCC4, FAM222A, SEM1, AHSP, MEIS3P1, SOX2, CHDH, SAPCD1, JDP2, FKBP9, ADGRG1, CRYAA, FBXL7,
RDM1, ANO5, SUOX, GRIK4, CCDC160, SETD9, RTL1, NOL3, IL17RB, DDAH1, DERA, HHAT, EFHD1, ABHD3, DZIP1, RFTN2, GPRC5B, SERPINB6, ACADL, TMBIM1, SYNM, GFAP, GJA1, AGFG2, NFE2L2,
FECH, LOC100130691, LOC100289361, NDUFS5, CLCN5, CMPK2, TMEM123, FOXJ1, HTR2A, EVI5, LURAP1L, ZBTB20, ME1, EMP2, HLA-DMA, SNX2, DSP, NECAP2, RARRES1, SLX4IP, TTK, PTGER4, ADHFE1, PHYH, CHD1L,
CLU, SOX1, SLC25A15, THEM4, PSME2, TOX2, DNER, RNASEL, MICU2, SOAT1, TANC1, CLGN, SFRP2, HLA-L, LAMB2, CRIM1, NOTCH2NLA, DRC12, ITGB5, CD59, NHERF1, LOC100131294, EPCIP, MALL, VWA5A,
ANKRD6, COQ5, MELTF, ESCO2, IFIT1, BEND7, CDH4, COX14, GPX8, ZDBF2, ARMCX3, KIF4A, C2orf72, PALLD, TPTE2P3, SALL1, RAD51, BLM, LGALS3, CTNNB1, GCAT, SPG11, PNP, NUPR1, CDCA2,
QNG1, SAMD13, SLC35G2, NPAS3, LOC124685, PPIC, GLIS3, MIR7-3HG, RGS3, PAWR, HSP90B1, WHAMMP3, GYPB, PAPSS2, PSRC1, LRIG3, TF, VEGFC, INPP4B, TIMP3, HPCAL1, CCNE1, C4orf33, MT1M, RASSF8,
ARHGAP10, ITGA2B, TRIM47, GAB1, TCIM, GREB1, CA14, NSUN7, ZNF469, DIPK2A, HBA2, RAD51AP1, CDKN1A, ASF1B, PF4, PRDX6, HSBP1, EEPD1, MAP3K5, SMAD5, KIF11, CITED4, LRRC32, NACC2, ANP32E,
SLC25A21-AS1, NUF2, JHY, DTNA, TOP2A, CCDC159, RHBDL2, TMEM132E, BCL2A1, RDH10, SMAD1, FLRT3, HNMT, COX4I1, ANXA3, UBA5, PTX3, PLEKHH3, TNC, ERICH2, STOX2, SERPINB1, GNG11, BHLHE40, CYREN,
INSIG2, GNA12, CDCA8, FAM107A, SLC18B1, VCAM1, ZFAND3, FA2H, BDH2, EIF2D, ZNF823, SLC2A4RG, IMMP1L, DNAH14, SMAD3, UBE2N, TMTC2, MORC4, TYMSOS, RTL5, ZC3HAV1, GKAP1, CHODL, TMEM51, COL4A6,
PTGDR2, MOXD1, MRPL13, HAS2, CYB5R2, ALDH2, ATP5PF, ARL15, CDCA3, BAMBI, NOX4, SOX9, WNT5A, SSBP1, NDUFA1, S100A8, HDDC2, SNCAIP, BMP6, LRIG1, CENPA, TSN, MRPL45P2, IFIT2, HSPA14,
LOC100294033, ADGRA1, PDSS1, TMEM100, TMEM170A, KCNQ1, PRRX1, TTC8, CTSC, IFI27, MDK, CFAP299, TCFL5, MTARC2, TLR2, MS4A6E, RFXANK, BDKRB2, HSPE1, FAHD2A, SCX, DGKB, NHS, SPARC, PHKA1,
GALNT7, TRAF3IP2, VMA21, CHST9, SUCLG2, C17orf75, GPM6B, ARHGEF26, SOX21, PPP1R3D, EFCAB11, CCNE2, TNFRSF11B, KCTD3, MORN2, ANXA4, NDUFA12, RGS16, MMP15, PSMA4, TICRR, VAT1L, ZNF699, ZBTB8B, SLCO1C1,
TMCC3, COL21A1, DUSP10, CDK2, LINC00926, HLA-B, FAM74A1, TP53I13, INHBB, CCDC8, PARP4, CAAP1, CA8, BCHE, PRSS1, SPMIP4, WDR49, CTSH, GPR158, NDUFS4, OAS3, ORAI3, PCDH8, BORA, MELK,
MBNL2, CHEK2, ZBED1, CELSR1, POFUT2, FLVCR1-DT, FGFR2, URB1-DT, PTTG3P, SLITRK2, ESPL1, LOC150519, IQGAP2, GPC4, SIRPA, ANKRD20A5P, LOC100128239, CRIP1, SEPHS1, CCDC18, GLDC, HLA-C, APBB2, CTHRC1, PCLAF,
AGT, HEPH, ZNF106, SLC25A37, HLA-DRA, E2F7, ARID5B, POU2F1, CCDC125, HLA-K, CALD1, PRDM16-DT, CEP112, CDNF

Gene list: inner CP in dorsomedial extrastriate cortex
